Gene list: translational elongation
Species: Homo sapiens
Database: Harmonizome dataset GO Biological Process Annotations 2023
Description: The successive addition of amino acid residues to a nascent polypeptide chain during protein biosynthesis. (Gene Ontology, GO_0006414)
Link: http://amigo.geneontology.org/amigo/term/GO_0006414
Set type: biological process
Association: gene-biological process associations from curated gene annotations
Measurement: association by literature curation

Genes (43):
- EEF1G (eukaryotic translation elongation factor 1 gamma)
- MRPL44 (mitochondrial ribosomal protein L44)
- MTRFR (mitochondrial translation release factor in rescue)
- EEF2K (eukaryotic elongation factor 2 kinase)
- GCN1 (GCN1 activator of EIF2AK4)
- TUFM (Tu translation elongation factor, mitochondrial)
- ZNF598 (zinc finger protein 598, E3 ubiquitin ligase)
- NEMF (nuclear export mediator factor)
- EEF1A1P5 (eukaryotic translation elongation factor 1 alpha 1 pseudogene 5)
- EIF5AL1 (eukaryotic translation initiation factor 5A like 1)
- EIF5A (eukaryotic translation initiation factor 5A)
- HBS1L (HBS1 like translational GTPase)
- EEF1A2 (eukaryotic translation elongation factor 1 alpha 2)
- USP10 (ubiquitin specific peptidase 10)
- RACK1 (receptor for activated C kinase 1)
- DROSHA (drosha ribonuclease III)
- GFM2 (GTP dependent ribosome recycling factor mitochondrial GFM2)
- GTPBP1 (GTP binding protein 1)
- LTN1 (listerin E3 ubiquitin protein ligase 1)
- TRIP4 (thyroid hormone receptor interactor 4)
- RNF25 (ring finger protein 25)
- TCF25 (TCF25 ribosome quality control complex subunit)
- RCHY1 (ring finger and CHY zinc finger domain containing 1)
- TSFM (Ts translation elongation factor, mitochondrial)
- KLHDC10 (kelch domain containing 10)
- EEF2 (eukaryotic translation elongation factor 2)
- SKIC8 (SKI8 subunit of superkiller complex)
- PELO (pelota mRNA surveillance and ribosome rescue factor)
- GFM1 (G elongation factor mitochondrial 1)
- EEF1A1 (eukaryotic translation elongation factor 1 alpha 1)
- ASCC3 (activating signal cointegrator 1 complex subunit 3)
- EIF5A2 (eukaryotic translation initiation factor 5A2)
- ABCE1 (ATP binding cassette subfamily E member 1)
- EEF1B2 (eukaryotic translation elongation factor 1 beta 2)
- ANKZF1 (ankyrin repeat and zinc finger peptidyl tRNA hydrolase 1)
- SKIC3 (SKI3 subunit of superkiller complex)
- MTRES1 (mitochondrial transcription rescue factor 1)
- SKIC2 (SKI2 subunit of superkiller complex)
- ASCC2 (activating signal cointegrator 1 complex subunit 2)
- GTPBP2 (GTP binding protein 2)
- EEF1D (eukaryotic translation elongation factor 1 delta)
- RNF14 (ring finger protein 14)
- PTRH1 (peptidyl-tRNA hydrolase 1 homolog)
